Organism: Bos taurus
Source: Gene Ontology annotations
Aspect: biological process
Evidence codes: IBA biological aspect of ancestor; IEA electronic annotation

Genes annotated directly (1):
- FBXO38 (F-box protein 38): involved in, IBA; IEA

Further genes annotated to more specific terms (1):
MR1

GO term: positive regulation of T cell mediated immune response to tumor cell
Any process that activates or increases the frequency, rate, or extent of a T cell mediated immune response to tumor cell.
Identifier: GO:0002842
Synonyms: positive regulation of T cell mediated immune response to tumour cell; positive regulation of T lymphocyte mediated immune response to tumor cell; positive regulation of T-cell mediated immune response to tumor cell; positive regulation of T-lymphocyte mediated immune response to tumor cell; up regulation of T cell mediated immune response to tumor cell; up-regulation of T cell mediated immune response to tumor cell
Parent terms: is a positive regulation of T cell mediated immunity; is a positive regulation of immune response to tumor cell; is a regulation of T cell mediated immune response to tumor cell
Regulates: positively regulates T cell mediated immune response to tumor cell
Child terms with annotated genes: positive regulation of T cell mediated cytotoxicity directed against tumor cell target (1)
